# glomerulus development (GO:0032835)

Organism: Homo sapiens
Source: miEAA, GO Annotations indirect mature

microRNAs (139):
hsa-miR-1200 hsa-miR-1234-3p hsa-miR-1236-3p hsa-miR-125b-5p hsa-miR-1266-3p hsa-miR-1273h-5p hsa-miR-1285-3p hsa-miR-1292-3p hsa-miR-145-3p hsa-miR-149-3p hsa-miR-155-3p hsa-miR-15a-5p hsa-miR-16-5p hsa-miR-17-5p hsa-miR-181a-2-3p hsa-miR-181a-5p hsa-miR-1827 hsa-miR-18a-3p hsa-miR-1913 hsa-miR-192-5p hsa-miR-193a-5p hsa-miR-196a-3p hsa-miR-20a-5p hsa-miR-21-5p hsa-miR-212-3p
hsa-miR-215-5p hsa-miR-2276-5p hsa-miR-2467-3p hsa-miR-2467-5p hsa-miR-26b-5p hsa-miR-302b-5p hsa-miR-302d-5p hsa-miR-30b-3p hsa-miR-3156-3p hsa-miR-3187-5p hsa-miR-3188 hsa-miR-3192-5p hsa-miR-320a-3p hsa-miR-324-3p hsa-miR-328-3p hsa-miR-335-5p hsa-miR-340-3p hsa-miR-34b-3p hsa-miR-3611 hsa-miR-3613-3p hsa-miR-3614-5p hsa-miR-3685 hsa-miR-3689a-3p hsa-miR-3689b-3p hsa-miR-3689c
hsa-miR-3689d hsa-miR-371a-5p hsa-miR-371b-5p hsa-miR-372-5p hsa-miR-373-5p hsa-miR-377-5p hsa-miR-3929 hsa-miR-3975 hsa-miR-4252 hsa-miR-4269 hsa-miR-4277 hsa-miR-4301 hsa-miR-4307 hsa-miR-4324 hsa-miR-4438 hsa-miR-4445-3p hsa-miR-4478 hsa-miR-4493 hsa-miR-4637 hsa-miR-4649-3p hsa-miR-4653-3p hsa-miR-4721 hsa-miR-4722-5p hsa-miR-4728-5p hsa-miR-4755-3p
hsa-miR-4768-3p hsa-miR-4789-3p hsa-miR-4793-3p hsa-miR-485-5p hsa-miR-490-3p hsa-miR-492 hsa-miR-498-5p hsa-miR-5000-5p hsa-miR-5003-5p hsa-miR-5006-5p hsa-miR-500b-3p hsa-miR-508-5p hsa-miR-5088-5p hsa-miR-5189-5p hsa-miR-532-3p hsa-miR-544b hsa-miR-548al hsa-miR-5582-5p hsa-miR-584-3p hsa-miR-605-3p hsa-miR-6086 hsa-miR-612 hsa-miR-6126 hsa-miR-6134 hsa-miR-616-5p
hsa-miR-642a-5p hsa-miR-6500-3p hsa-miR-6512-3p hsa-miR-661 hsa-miR-665 hsa-miR-6715b-5p hsa-miR-6720-5p hsa-miR-6735-3p hsa-miR-6768-5p hsa-miR-6777-3p hsa-miR-6779-5p hsa-miR-6780a-5p hsa-miR-6785-5p hsa-miR-6799-5p hsa-miR-6807-5p hsa-miR-6808-5p hsa-miR-6827-3p hsa-miR-6849-3p hsa-miR-6851-5p hsa-miR-6860 hsa-miR-6880-5p hsa-miR-6883-5p hsa-miR-6884-5p hsa-miR-6892-3p hsa-miR-6893-5p
hsa-miR-7106-5p hsa-miR-7107-5p hsa-miR-7152-5p hsa-miR-7159-3p hsa-miR-7160-5p hsa-miR-766-3p hsa-miR-7703 hsa-miR-7847-3p hsa-miR-7851-3p hsa-miR-8485 hsa-miR-877-3p hsa-miR-891b hsa-miR-939-3p hsa-miR-940
